Organism: Homo sapiens
Source: Enrichr library Rare Diseases AutoRIF ARCHS4 Predictions
Set type: genes associated with a disease
Resource: https://amp.pharm.mssm.edu/geneshot/

Genes (200):
ABCD1, ABCG8, ABHD12, ACAA1, ACADVL, ACP2, ACP5, ACSL1, ACSM5, AGPAT3, AGXT, ALB, ALDH2, ALDH4A1, AMBP, ANGPTL3, ANPEP, ANXA11, AP1B1, APH1A, APOC1, APOC4-APOC2, APOE, APOH, ARAP1,
ARG1, ARHGEF10L, ARHGEF11, ARL8A, ASGR2, ATRN, BCL3, C1QA, C1QC, C2, C4A, C4B, C4BPA, C8A, CCR1, CD14, CD68, CEBPA, CEBPB, CERS2, CFB, CHMP4B, CHST15, CLCN7, CLPTM1,
CPB2, CREG1, CRYL1, CSF1R, CTDSP1, CTSA, CTSB, CTSD, CTSH, CTSS, CTSZ, CXCL16, CYP27A1, CYP2C9, DNAJC5, DPYS, EFHD2, EMILIN2, EPHX1, ESRRA, F11, FBP1, FCGRT, FGL1, FLVCR2,
FURIN, GAA, GAK, GJB1, GLUD1, GLYCTK, GM2A, GNS, GRAMD4, GRINA, GRN, HAO1, HCK, HEXB, HNMT, HPR, HS1BP3, HSD17B6, IFI30, IFNGR2, IL13RA1, ISY1-RAB43, ITIH1, ITIH3, ITIH4,
ITPK1, KCNQ1, KHNYN, KIAA2013, KNG1, LAMP1, LGALS9, LILRB2, MAN2B1, MAP3K11, MAPKAPK2, MAT1A, MGAT1, MGAT4B, MINK1, MOGS, MST1, MYO9B, NAGLU, NINJ1, NPL, NR1H3, NR1H4, NR1I2, NUCB1,
OGFR, ORM1, ORM2, OSCAR, OSGIN1, OTC, PACSIN2, PAH, PC, PCK2, PCYT2, PFKFB3, PILRA, PLEKHM2, PLEKHO2, PLG, PNPLA6, POR, PRKCD, PROC, PSAP, RAB20, RAB35, RAB5C, RAPGEF1,
RNF19B, RPS6KA1, RXRA, SBNO2, SDF4, SEC16B, SELENOP, SEPHS2, SERPINA1, SERPINA4, SERPINC1, SERPINF2, SIGLEC1, SIGLEC9, SIRPA, SLC15A3, SLC22A1, SLC22A7, SLC2A2, SLC38A10, SLC66A2, SLCO2B1, SQOR, SRC, STK40,
TF, TGOLN2, TICAM1, TLR2, TMBIM1, TMEM127, TMEM176A, TMEM63B, TMT1A, TNFRSF14, TNFRSF1B, TNIP1, TOM1, TPCN1, TPP1, TRIM25, TYMP, UGT2B7, UNC93B1, USF2, VASP, VTN, WBP2, WDR81, XXBAC-BPG116M5.17

Gene list: Hyperpipecolatemia
